Organism: Homo sapiens
Source: DisGeNET, curated associations
Class: Acquired Abnormality

Associated genes (5):
- PARP1 (poly(ADP-ribose) polymerase 1): score 0.30; CTD; 1 papers
- APOE (apolipoprotein E): score 0.30; CTD; 11 papers
- BSG (basigin (Ok blood group)): score 0.30; CTD; 1 papers
- NR1I2 (nuclear receptor subfamily 1 group I member 2): score 0.30; CTD; 1 papers
- NR1H4 (nuclear receptor subfamily 1 group H member 4): score 0.30; CTD; 1 papers

Disease: Arterial Fatty Streak
UMLS: C0015697
